# Satellite Nodule

Organism: Homo sapiens
Source: Harmonizome dataset DisGeNET Gene-Disease Associations
Set type: disease
Association: gene-disease associations curated from genetic association studies
Measurement: genetic association by data aggregation from genome-wide association and other genetic association studies

Genes (9):
EIF2AK2, NHERF1, RND3, KRT19, AFP, GPT, THY1, EGFR, CTCFL

Link: https://www.disgenet.org/browser/0/1/0/C1710016
